Organism: Homo sapiens
Source: DisGeNET, all sources
Class: Finding

Score 0.1 to 0.3 (21):
CHD2, COL3A1, DNM1, ENG, FMR1, GABRB3, HOXA1, NAGA, NDUFB8, NDUFS2, MAPK10, RPS6KA3, SCN1A, SURF1, TGFBR3, SCO2, CLP1, CUX2, NDUFAF3, IRF2BPL, ANGPTL6

Disease: Abnormality of brainstem morphology
UMLS: C1850601
